nuclear inner membrane organization (GO:0071765)
Homo sapiens, miEAA, GO Annotations indirect mature

microRNAs (50):
- hsa-miR-4452
- hsa-miR-4742-3p
- hsa-miR-4716-3p
- hsa-miR-3613-3p
- hsa-miR-4698
- hsa-miR-125b-5p
- hsa-miR-186-5p
- hsa-miR-548n
- hsa-miR-3529-3p
- hsa-miR-4278
- hsa-miR-8485
- hsa-miR-1238-3p
- hsa-miR-7153-3p
- hsa-miR-93-3p
- hsa-miR-6794-5p
- hsa-miR-1260b
- hsa-miR-3123
- hsa-miR-4778-3p
- hsa-miR-183-3p
- hsa-miR-1302
- hsa-miR-4282
- hsa-miR-8054
- hsa-miR-4723-5p
- hsa-miR-5698
- hsa-miR-7111-3p
- hsa-miR-7111-5p
- hsa-miR-548av-5p
- hsa-miR-670-3p
- hsa-miR-1229-3p
- hsa-miR-6780a-3p
- hsa-miR-1276
- hsa-miR-3919
- hsa-miR-583
- hsa-miR-513a-5p
- hsa-miR-6732-5p
- hsa-miR-6870-5p
- hsa-miR-877-3p
- hsa-miR-15b-5p
- hsa-miR-7846-3p
- hsa-miR-520d-5p
- hsa-miR-4311
- hsa-miR-192-5p
- hsa-miR-27a-3p
- hsa-miR-6881-3p
- hsa-miR-548k
- hsa-miR-548c-3p
- hsa-miR-524-5p
- hsa-miR-4298
- hsa-miR-6805-5p
- hsa-miR-27b-3p
